Sudden Cardiac Arrest
Homo sapiens, DisGeNET, all sources

UMLS: C1720824
Class: Pathologic Function

Score 0.3 or more (8):
CAV3, DSP, KCND2, KCND3, LMNA, MYBPC3, TNNT2, TMEM43

Score 0.1 to 0.3 (19):
ACYP2, PARP4, ATF1, CHRNB4, ESR1, GRIA1, AP1G2, ZFPM2, BAZ2B, PLCE1, MAML2, TANC1, DEGS2, ZNF385B, UPP2, MARCHF10, ARL5B, KCTD1, TPTE2P6
